Akodon orophilus: curated Gene Ontology annotations
Source: UniProt-GOA
Evidence codes: ISS sequence or structural similarity

mitochondrial inner membrane (cellular component, GO:0005743)
- MT-CYB (Cytochrome b): located in, ISS
